# cataract 43

Organism: Caenorhabditis elegans
Source: Alliance of Genome Resources disease annotations
Evidence codes: IEA electronic annotation

A cataract that has material basis in heterozygous mutation in the UNC45B gene on chromosome 17q12.

Associated genes (1):
- unc-45 (UNC-45/Cro1/She4 central domain-containing protein): implicated via orthology, IEA based on UNC45B (Hsa)

Identifier: DOID:0110259
Synonyms: CTRCT43
Parent terms: is a autosomal dominant disease; is a cataract
